hydrolase activity, acting on acid anhydrides, in phosphorus-containing anhydrides
Caenorhabditis elegans, Gene Ontology annotations

Catalysis of the hydrolysis of any acid anhydride which contains phosphorus.

Identifier: GO:0016818
Parent terms: is a hydrolase activity, acting on acid anhydrides
Child terms with annotated genes: pyrophosphatase activity (422); RNA NAD+-cap (NAD+-forming) hydrolase activity (1)
Aspect: molecular function
Further genes annotated only to more specific terms: 418
Evidence codes: IBA biological aspect of ancestor; IEA electronic annotation

Genes annotated directly (1):
- fitm-2 (Acyl-coenzyme A diphosphatase FITM2): enables, IBA

Genes annotated directly: enables, IEA (6):
chl-1, ndx-3, dog-1, xpd-1, rtel-1, ndx-7
